microRNA set: NPAP1
Species: Homo sapiens
Database: miEAA, miRTarBase mature

microRNAs (29):
- hsa-miR-665
- hsa-miR-302f
- hsa-miR-455-3p
- hsa-miR-6880-5p
- hsa-miR-6499-3p
- hsa-miR-6851-5p
- hsa-miR-3689d
- hsa-miR-8485
- hsa-miR-6516-5p
- hsa-miR-6873-3p
- hsa-miR-5186
- hsa-miR-377-5p
- hsa-miR-6840-3p
- hsa-miR-7114-5p
- hsa-miR-7110-3p
- hsa-miR-134-3p
- hsa-miR-6086
- hsa-miR-6888-3p
- hsa-miR-5089-3p
- hsa-miR-95-5p
- hsa-miR-6134
- hsa-miR-603
- hsa-miR-7847-3p
- hsa-miR-218-5p
- hsa-miR-219b-3p
- hsa-miR-4639-3p
- hsa-miR-3120-5p
- hsa-miR-4537
- hsa-miR-6817-3p
